Organism: Homo sapiens
Source: Enrichr library Rummagene transcription factors
Set type: gene sets mined from supplementary tables of open-access papers
Resource: https://rummagene.com/

Genes (1271):
KCNK1, TBC1D16, HOXA3, PTPRO, SHTN1, FCER2, SCN9A, H4C15, PLA2G7, PLCH1, WDR86, CDCA7, GALC, IQCK, ITGB8, GATA2, MPZL2, H4C16, NPTX2, CLEC4D, HPSE, OCLN, PRR16, GNPDA1, IL15,
HMOX1, BST2, PYHIN1, SLC16A9, NEDD9, PMEPA1, MUC19, PNMT, LTK, NEXN, GPR27, EPSTI1, IPCEF1, GGTLC1, SLC28A3, HNRNPLL, ITGAL, BEX3, TSPAN9, MYCL, VSIG4, DLX4, CXCL2, DAGLA, CYSLTR2,
SLC52A3, AFF3, PTPN14, PSG1, PRKCA, PRR5L, PITPNM1, ACAT1, MPEG1, PVR, EPOP, MSR1, S100B, SPA17, CYBB, MATCAP2, H4C5, SGCB, CEACAM19, CAVIN2, LRRC32, CDA, SDC4, CCNA1, RHOBTB1,
RETN, MT2A, SCN1B, CD74, DLK1, FOXC1, PHGDH, BAMBI, PIP5K1B, IGSF6, ZNF462, TENT5A, ZSWIM5, SCUBE3, CALCRL, LPAR3, AXL, TGFBI, RPL39L, SUSD3, FTO, PARD3, PCDHB14, SERTM2, LYZ,
MARCHF1, ARHGAP10, NCF1, OBSL1, NR5A1, RAB3C, LYPD6, PRG3, NEGR1, MS4A3, MICAL1, CHCHD10, FGL2, GP9, NRXN2, CACHD1, CCR1, IFI27L1, MAP3K8, HLA-DQA1, GGT1, MYO1E, VSIG2, CR1L, HLA-DQA2,
DZIP1, RGS2, ST7, ANXA3, GGTLC3, ACSM3, COL6A6, SLC45A3, MMP2, BIK, PPP1R26, SCRN1, SIGLEC1, MEIS1, NAV1, RIN2, RYR1, HHIP, BMPR1A, ANK3, FGF17, TTC9, ITGAM, DST, CD248,
CXCL3, HOMER3, ROGDI, H4C11, ADAMTS2, TWIST1, PKLR, TESC, SPAG16, LAMC3, S100Z, DOCK10, SHISA2, H2BC5, PHOSPHO1, CCL18, CAMK2D, UNC79, TINAGL1, IGFBP4, POSTN, PLPPR3, ITGA2, RFPL2, TIFAB,
LRP6, NIBAN3, SULT1C3, SPRY1, IL12A, PCDHB13, HMGB3, RUNX3, NRGN, SYTL4, GPAT3, C2CD4B, PIEZO2, LPL, SELL, CTSG, CYTL1, JAML, UGGT2, NFAM1, SIGLECL1, CD300LB, CHIC1, L3MBTL4, LIPN,
CA8, CEACAM21, GCSAM, LRRC17, HK3, SH3BGRL2, MICAL2, NTSR1, PFKFB4, HDC, SCG2, CD52, NETO1, SLC4A3, TPD52, LGALS3BP, SPINK2, SIRPB1, PLD4, ARMH4, LY9, SCARF1, MAN1C1, NOTCH3, SULT1C4,
WDFY3, GGTA1, TRIM9, NLRC4, KREMEN1, BRINP2, PPFIBP1, VIPR1, NRP2, HTATIP2, APOL3, ANXA5, TSPAN7, NPTX1, GNG11, COL2A1, SDK2, CFD, SAMD4A, MOB3B, IL1R2, SEMA5A, SLC22A9, DNM1, ZCCHC12,
CDH5, LILRB1, HOXB6, MTARC2, RASSF8, TRPV3, FAM124A, KIRREL1, LILRB2, BCL2L11, SPARC, DGKH, ROBO3, GGT3P, AZIN2, VWA5A, LGALS3, PALD1, USP18, ATP10A, PPP1R9A, CD177, EMILIN1, PTPRB, ARHGAP24,
QPRT, CRISP3, NPDC1, DOK3, MEX3A, CD300E, SIGLEC24P, CRISPLD1, H4C2, ARPP21, BAALC, ATP8A2, TXLNB, KIAA0930, CLEC9A, MN1, A2M, DEFB1, FXYD6P3, PAK1, PTK2, PTPRS, HLA-DRB5, KCNE5, SPNS2,
MMP28, FER1L6, CXCL16, FCGRT, SEMA4C, HENMT1, IL1RN, IL16, ME1, DUSP2, RIMKLA, CCL3L1, KIRREL3, SHISAL2A, FCHO1, AMOTL1, SKIDA1, LGALS12, PAQR5, COTL1, RNF217, NRG4, TUBA4A, TIAM1, IFI27,
KCNC3, CTTNBP2NL, TTLL6, PURG, SLC27A6, HLA-DRA, ABTB2, DGAT2, HTR1F, MCAM, RNF144B, HDGFL3, KCNJ6, PROSER2, TEAD3, ADRB2, POMC, NBL1, SLC6A13, ABCA13, GLT1D1, PTGFRN, TLDC2, CD209, ARAP2,
RBPMS2, CORO1A, SMO, GBP2, TNFSF12, GSTM5, MDFIC, STXBP1, CD163, SLC7A2, SAMHD1, OSCAR, TIMP3, PHLDA1, SH2D1A, DNAJC6, FGFRL1, ADAMTS14, CD48, DNAH11, MEX3B, ANO5, LPCAT1, SIGLEC16, LILRA4,
MYO18B, MARVELD2, ARHGAP22, FERMT1, CFAP69, CYYR1, F2RL3, H4C13, SOWAHD, C1QL1, APOL1, LIFR, ADAMTS7, POLR1F, GLP1R, GRAP2, ASB2, SERPINF1, CUX2, COL8A2, DAPK2, ANPEP, STK32B, TMEM38A, MAP3K20,
CEACAM7, TSPAN13, SEMA4A, BCL6B, HOXB8, ASPNAT, DACT1, ZNF532, RFX8, ACY3, MAS1, UGT2B17, CCL4L2, COL4A5, M1AP, AJUBA, CR1, HOXB2, CD226, FXYD6, GNG2, ABCB1, ST8SIA6, ZNF521, STYXL2,
LTF, ENC1, CFH, MYO1B, ZMYND15, MYCN, CD36, DNASE1L3, RALGPS2, PTAFR, STX11, VCAM1, GIMAP4, DLGAP2, ACVR2B, CAMKV, HOXA13, LCN2, FRMD6, CDH26, MAMDC2, CERS1, EVC2, PHKA1, SHANK3,
RTL8A, ZNF703, RCN3, MEF2C, PAWR, PECAM1, TP63, ARHGEF10L, PSD2, ALOX15, MSLN, ADGRG6, TCEAL9, MGLL, ZNF667, HTR1B, NMUR1, DTNA, EFCAB6, OTULINL, CEL, DDO, RGMA, ABCC3, FCER1G,
MICU3, PAPSS2, BEX1, TRIM72, HOXB9, FGD2, S100A8, DBN1, CELSR1, CD40, UNC93B1, RASGRP3, KRT18, SHROOM4, SLC37A2, SRGAP1, PTPRJ, AGTRAP, ARMC9, BRSK2, USP44, B3GALT1, CPA6, MPP3, MGAM,
ABI3, TDRD9, NIBAN1, RASGRF1, CLEC10A, S1PR3, GPHN, NHERF2, NCF2, CA4, CCL4, PSG8, SORT1, FOXF2, CNNM1, GGT2P, ABLIM1, ADAP2, ADAMTS5, GNG4, ADAM8, SNCAIP, PREX2, GPBAR1, GYPC,
HOXA1, NAP1L2, MRC1, FZD3, KRT23, PRICKLE1, ATP1B1, HLA-DMA, CLEC4E, FGR, CA5B, SEZ6L2, IL2RG, NLRC5, PRL, JAG1, CHST15, IFI44L, HAVCR2, PXDN, TAMALIN, CRHBP, NPM2, HIC1, PLVAP,
SLC2A6, ATN1, CMTM2, ADCY1, NAV3, H4C1, TRIM71, UGT2B11, SH3RF3, RHPN1, PAIP2B, CXCL1, HDAC9, HLA-DRB4, CCL5, LRRK2, OPHN1, POU2F2, CROCC2, PCCA, DSC2, UMODL1, ADCY2, MPL, RUSC2,
NLRP12, CASP3, SETBP1, LYPD6B, P3H3, SGPP2, ADM, TKTL1, TLR8, SPATA18, LAMA5, IL12RB1, SHANK1, LRP3, MDFI, MAP7, DPYSL3, SIGLEC10, STOX2, NUAK2, TARM1, F13A1, TOM1L1, C1QA, OTUD1,
GBP1, ANXA2R, DDIT4L, SNX33, LDLRAP1, PDZD7, DAPP1, MNDA, THEMIS2, LRRC25, ATAD3B, LGMN, COL6A5, HOXA2, GPR65, H4C12, HLA-DRB3, ADGRE1, LAPTM4B, IL12RB2, LILRA5, CALN1, H4C14, HOXB4, CCR2,
PAK6, SLC15A3, FGF18, VEGFA, ZNF503, IER3, DCLK2, CRY1, TSPAN33, OBSCN, ACVRL1, ICAM1, IGF2BP3, SFMBT2, TIMD4, UGT2B28, MAP1A, RFPL4AL1, S100A4, FOLR2, CEACAM6, GSTM1, PDE4A, PKP2, LRRC75B,
TNF, INAVA, DOC2B, CCL4L1, SAMD12, EPX, EVC, MS4A4A, ECHDC3, PRLR, SLC29A4, CD200, SP140L, TTC27, CCL3L3, CARD10, CCDC169, PTPRM, CBLN2, LUM, DPY19L2P1, SACK1A, PLS1, CDC42EP1, FCGR3A,
LY6E, SPRY4, VANGL2, ADA, SYDE1, DOK2, TGFA, LIMS2, SLC24A3, ELOVL7, MRAS, ROBO1, SARDH, HLA-DOA, BCL2A1, NKD2, DLGAP3, PLXNC1, SPATA6, PROM1, SLFN11, SERPINB9, TRPS1, SCN8A, PLEKHA6,
HOXA11, RETREG1, CXCR2, CAVIN1, KHDRBS2, EPHB2, FPR1, LAMP5, C5AR1, MLLT3, MDGA1, NEK10, LDHD, CIITA, WT1, COL6A3, RAB9B, MACROD2, ELL2, TLR7, ITGB3, SCARA3, TGM5, ZNF366, ATAD3C,
FCN1, NHSL1, UGT2B10, OLR1, DHRS3, SLFN13, BEND6, TMIE, LGSN, LGR4, RTL8C, RBM47, RTL8B, ADGRA3, ZFYVE9, DACH1, STOM, PRODH, ACKR3, CPNE8, IRX3, RBMS2, TSKS, TNFAIP6, PSG4,
PADI4, CLEC2L, CPA3, SRGAP3, CPQ, KLF11, SH3GL3, FAM110B, ZC3H12C, NID1, NETO2, PBX3, UGT2B4, CCL3, TRO, KLHL33, FAM174B, ZNF185, GSN, GIPC3, MTCL1, PTPRF, CCL1, BICC1, LTBP1,
CACNA1C, RFPL3, SCPEP1, UGT2B15, ANGPTL6, CD1D, ARHGAP31, RGL1, SPTLC3, FBP1, KIF26B, CCDC85A, MTMR11, ILDR2, FBLN2, MYO7B, SCIMP, LARP6, CD24, H4C3, LHFPL6, ARAP3, ZNF853, LDLRAD2, PSG9,
UNC13B, HLA-DQB1, CIBAR1, PGLYRP1, MGMT, APCDD1, ST14, TMEM178A, PTGFR, ACBD7, SPP1, WFDC1, PF4V1, SLC44A2, DPYSL2, TSLP, SIAE, G0S2, TNNT1, ZNF112, COL4A6, UPP1, VANGL1, RAB31, GIMAP8,
PRKCH, CLSTN3, PALM, LAMA3, CSRP2, DNAH8, BPI, SPINT2, OASL, PGF, CCN3, PGAP1, GPR12, TNR, LILRA2, B3GNT7, ZFHX3, DCBLD2, PTH2R, LILRA6, ACSM1, S100A16, PI15, KCTD12, BIN1,
PIK3R5, TNFRSF19, RAMP1, PKIA, CCND1, PLBD1, TCEA3, FRMD4B, TNFRSF25, TC2N, CCN2, SERPINE2, ZAP70, UGT2B7, C4BPA, ITGA2B, LRATD1, SERPINA1, TNS2, DSEL, PLEKHG3, RHOH, FGD5, MCEMP1, CD93,
HCK, KLF5, PCOLCE2, PAG1, BST1, FGF10, PPBP, MYCLP1, KYNU, SECTM1, FLT4, CD180, SLC22A25, NPL, ONECUT3, MS4A4E, STEAP4, IL10RA, ADAMTS1, GBP3, CD34, XPA, STAB1, BLVRA, PTGER3,
PSG6, FOXO1, OGFRL1, TENM1, MSI2, MFGE8, MYOF, EPS8, HOXA6, FCGR2A, MANSC1, TANC1, MAOA, USP41P, COL28A1, GPC2, RHBDF2, TRPM6, MMRN1, CLDN10, SGSH, PECR, CLGN, NCF1B, VCAN,
H4C6, FCN2, CDCA7L, SLC5A9, GPC6, LILRA3, FZD6, NPHP1, DPY19L2, FCGR3B, GPR173, PLAG1, LSP1, SOX4, SLAMF6, IL31RA, KHDRBS3, MT1X, CCDC136, S100A9, ZFP36L1, OLFM4, PABPC4L, BLNK, CPNE3,
GCGR, APOL4, TRH, SIGLEC11, RASAL2, OTOF, GNGT2, BUB1B-PAK6, MAGI2, WNT7B, CXCL12, SIRPG, BEX2, FAT1, TLR1, ANKRD7, FBLN5, PROK2, CEACAM3, OLFML3, PPARGC1A, CCDC3, STARD8, HOXA9, CDH4,
GNAI1, SDSL, SLC22A10, DNAH10, PTGS2, PSG3, NRP1, HHAT, TNNI2, SMAD7, GGTLC2, KIF17, PF4, DPP10, SERPINB2, CEACAM5, CNTN1, HOXA10, PLXNB1, CACNB3, KLHDC7B, CPNE7, RASGEF1A, H4C4, FOLR3,
LCA5, ASB9, CTDSPL, DMXL2, F2RL1, PSMB9, TTC29, RBP7, WIPF3, HPGD, GIMAP7, ADRA2A, ATRNL1, LMX1B, PCDHB8, LHFPL2, AKT3, SMAGP, ZNF334, SP140, LIPC, HOXA4, JHY, CRMP1, CEP70,
SKAP1, ZNF467, TP53INP2, MREG, PSG7, NCF1C, MLLT11, TLCD5, EGLN1, LRRC49, PEAR1, BCL2L10, FGFR1, CAMP, F3, SLPI, CD300C, MARCO, CD79A, SOX13, THBS1, ATAD3A, TPST1, NAALADL1, PTPRD,
AVPR1A, DYTN, ARHGAP32, SLC7A7, CHGB, GRK5, UNCX, LAX1, PTGIR, FAM227A, TRIM2, UBE2E2, ADAMTS10, DOC2A, TREML1, MAFB, CALHM6, TRPV2, ACSS3, RGS10, APOL2, ST6GALNAC3, SLC11A1, TRIB2, ATP8B4,
LILRA1, HOXB3, CEACAM1, CTSH, H4C9, IGFBP2, EPB41L2, CHRNA6, CLEC5A, LY86, NT5DC3, MX1, PTPRH, ZNF219, HLA-DRB1, ZNF205, LILRB5, BANK1, COL23A1, MYO7A, SLC26A11, AGXT, ZFP36, RFPL4A, NEU4,
BMX, CDCP1, ROBO4, VWA1, IRF8, ZNF711, GUCY1B1, CHRNB4, DYSF, NKX2-3, DUSP10, AIF1L, INPP4B, C5AR2, ZDHHC11, LDLRAD3, CCDC40, PDGFD, SLC4A7, CBR1, RFPL1, TACSTD2, MAEL, HOXB5, CYP1B1,
P2RY13, SLCO5A1, PNMA5, NBEA, ANKS6, CLEC7A, KRT8, DSG2, CD96, VASH2, AVPR1B, PLD2, MYO10, HLA-DQB2, CRYBB1, C1QB, LPAR6, RAB23, PCDH9, GTSF1, PACSIN1, USP54, UPK3A, PITPNC1, DPPA4,
NPR3, H2BC18, DLG5, GULP1, SERPINB6, COL17A1, LDLRAD4, SCHIP1, SPIB, MPV17L, DOK1, AKAP7, SH3TC1, IRX5, HVCN1, TPBG, GPA33, MEIS2, SELENOP, EPGN, PRKAR2B, PAX5, PDE2A, PDK4, LGALS2,
SLC16A6, GAS2L1, MEFV, OAS2, ALOX5, CEACAM4, LRP1, DPY19L2P2, ESAM, MICOS10-NBL1, APBA1, CEBPD, MX2, ICAM5, ZNF385A, PDLIM1, FGD4, HOXA5, KCNMB1, PFKFB2, SERPINI1, KIAA1958, LZTS1, IRAG1, LIN7A,
SLC35G1, FAM43A, ITGB4, BAHCC1, ALS2CL, H4C8, CD79B, CPD, LOXHD1, SEMA3A, HOXA7, QPCT, CAT, KCNA3, HAL, HPGDS, ADCY3, CD7, PTX4, XKR5, EGFL7, CD14, ZNF880, TANC2, PMP22,
PPP1R14A, HLA-DMB, TNFSF8, ZDHHC11B, IFI27L2, ZNF648, TP53I11, CDH2, HOXB7, PRKCZ, TMEM8B, NT5E, ACKR2, NEURL1B, EREG, CCR5, ARHGEF12, ABI2, TOP1MT, DOCK1, ACE, AFDN, SLCO4C1, STK33, CACNA2D3,
CD101, RBFOX2, NKX3-1, IGSF10, GABRE, APP, PADI2, TNFSF12-TNFSF13, TSPAN12, NEURL1, LOXL3, MYCT1, PDE1C, CD72, PON2, AEBP1, ZCCHC18, SIPA1L2, CRACDL, IFI30, GPC4

Gene list: PMC9894241-pnas.2211429119.sd05.xlsx-G7 REST-Dataset S6 Differentially Expressed Genes In G1-G8 REST
Study: PMC9894241
